PMC6293626-12864 2018 5333 MOESM5 ESM.xlsx-Table S3 SDEGs-up-Associated Gene Name
Homo sapiens, Enrichr library Rummagene signatures

Study: PMC6293626
Set type: gene sets mined from supplementary tables of open-access papers
Resource: https://rummagene.com/

Labelled up (105):
- APBA1 (amyloid beta precursor protein binding family A member 1)
- GPR39 (G protein-coupled receptor 39)
- GPT2 (glutamic--pyruvic transaminase 2)
- SFRP2 (secreted frizzled related protein 2)
- CD2 (CD2 molecule)
- WASF1 (WASP family member 1)
- C7 (complement C7)
- PPP1R1B (protein phosphatase 1 regulatory inhibitor subunit 1B)
- PIF1 (PIF1 5'-to-3' DNA helicase)
- EVI2A (ecotropic viral integration site 2A)
- SCNM1 (sodium channel modifier 1)
- HSF2BP (heat shock transcription factor 2 binding protein)
- DEPDC1 (DEP domain containing 1)
- SCN3B (sodium voltage-gated channel beta subunit 3)
- CTSO (cathepsin O)
- VXN (vexin)
- RGCC (regulator of cell cycle)
- CCSAP (centriole, cilia and spindle associated protein)
- IL16 (interleukin 16)
- FAM76B (family with sequence similarity 76 member B)
- CENPU (centromere protein U)
- UBE2E3 (ubiquitin conjugating enzyme E2 E3)
- ZAR1 (zygote arrest 1)
- NOPCHAP1 (NOP protein chaperone 1)
- GNG4 (G protein subunit gamma 4)
- RAD54L (RAD54 like)
- RIDA (reactive intermediate imine deaminase A)
- FBXO5 (F-box protein 5)
- IRAG2 (inositol 1,4,5-triphosphate receptor associated 2)
- PLEKHA8P1 (pleckstrin homology domain containing A8 pseudogene 1)
- KLHL6 (kelch like family member 6)
- KIAA0408 (KIAA0408)
- SRR (serine racemase)
- HNRNPK (heterogeneous nuclear ribonucleoprotein K)
- SPNS3 (SPNS lysolipid transporter 3, sphingosine-1-phosphate (putative))
- GMNN (geminin DNA replication inhibitor)
- CENPF (centromere protein F)
- MXD3 (MAX dimerization protein 3)
- CACNB4 (calcium voltage-gated channel auxiliary subunit beta 4)
- HVCN1 (hydrogen voltage gated channel 1)
- STX7 (syntaxin 7)
- MSANTD3 (Myb/SANT DNA binding domain containing 3)
- BTF3 (basic transcription factor 3)
- GP1BB (glycoprotein Ib platelet subunit beta)
- RUFY1 (RUN and FYVE domain containing 1)
- CEP135 (centrosomal protein 135)
- NEIL1 (nei like DNA glycosylase 1)
- DSCAM (DS cell adhesion molecule)
- MGAT5B (alpha-1,6-mannosylglycoprotein 6-beta-N-acetylglucosaminyltransferase B)
- BOK (BCL2 family apoptosis regulator BOK)
- TDRKH (tudor and KH domain containing)
- POPDC1 (popeye domain cAMP effector 1)
- CCDC85C (coiled-coil domain containing 85C)
- ATCAY (ATCAY kinesin light chain interacting caytaxin)
- KIF14 (kinesin family member 14)
- ST3GAL5 (ST3 beta-galactoside alpha-2,3-sialyltransferase 5)
- SACK1D (scaffolding CK1 anchoring protein D)
- CD36 (CD36 molecule (CD36 blood group))
- RPL14 (ribosomal protein L14)
- LRRC3C (leucine rich repeat containing 3C)
- EXOC3L1 (exocyst complex component 3 like 1)
- SGO1 (shugoshin 1)
- LCA5L (lebercilin LCA5 like)
- CYSLTR1 (cysteinyl leukotriene receptor 1)
- ERO1B (endoplasmic reticulum oxidoreductase 1 beta)
- STK32C (serine/threonine kinase 32C)
- ITGB3BP (integrin subunit beta 3 binding protein)
- ADA (adenosine deaminase)
- CPE (carboxypeptidase E)
- BORA (BORA aurora kinase A activator)
- FIGNL1 (fidgetin like 1)
- NEK2 (NIMA related kinase 2)
- BLVRA (biliverdin reductase A)
- EDARADD (EDAR associated via death domain)
- TMEM213 (transmembrane protein 213)
- ANKRD16 (ankyrin repeat domain 16)
- FASTKD1 (FASTK mitochondrial RNA regulator 1)
- VPREB3 (V-set pre-B cell surrogate light chain 3)
- DTX1 (deltex E3 ubiquitin ligase 1)
- FRZB (frizzled related protein)
- LECT2 (leukocyte cell derived chemotaxin 2)
- PRSS12 (serine protease 12)
- ZGRF1 (zinc finger GRF-type containing 1)
- ARFGEF3 (ARFGEF family member 3)
- IP6K3 (inositol hexakisphosphate kinase 3)
- SPTSSB (serine palmitoyltransferase small subunit B)
- LRRC52 (leucine rich repeat containing 52)
- SYT14 (synaptotagmin 14)
- DCBLD2 (discoidin, CUB and LCCL domain containing 2)
- STN1 (STN1 subunit of CST complex)
- BTBD19 (BTB domain containing 19)
- HJURP (Holliday junction recognition protein)
- CENPN (centromere protein N)
- FMO3 (flavin containing dimethylaniline monoxygenase 3)
- ADGRG6 (adhesion G protein-coupled receptor G6)
- ARHGAP11A (Rho GTPase activating protein 11A)
- AURKA (aurora kinase A)
- BCO2 (beta-carotene oxygenase 2)
- APBA2 (amyloid beta precursor protein binding family A member 2)
- CEP57 (centrosomal protein 57)
- KIF18A (kinesin family member 18A)
- PLEKHA8 (pleckstrin homology domain containing A8)
- CHIA (chitinase acidic)
- NDUFAF4 (NADH:ubiquinone oxidoreductase complex assembly factor 4)
- LGALS1 (galectin 1)
